microRNA set: macropinosome
Species: Homo sapiens
Database: miEAA, miRPathDB GO Cellular component mature

microRNAs (1):
- hsa-miR-133a-3p
